GO0001508 regulation of action potential
Mus musculus, miEAA, miRWalk GO mature

microRNAs (20):
mmu-miR-149-5p, mmu-miR-223-3p, mmu-miR-425-5p, mmu-miR-301b-3p, mmu-miR-7b-5p, mmu-miR-124-3p, mmu-miR-136-5p, mmu-miR-26a-5p, mmu-miR-541-5p, mmu-miR-15a-5p, mmu-miR-17-5p, mmu-miR-324-3p, mmu-miR-181a-5p, mmu-miR-190a-5p, mmu-miR-30e-5p, mmu-let-7b-5p, mmu-miR-758-3p, mmu-miR-9-5p, mmu-miR-340-5p, mmu-miR-24-3p
